signal peptide processing
Homo sapiens, Harmonizome dataset GO Biological Process Annotations 2025

The proteolytic removal of a signal peptide from a protein during or after transport to a specific location in the cell. (Gene Ontology, GO_0006465)

Link: http://amigo.geneontology.org/amigo/term/GO:0006465
Set type: biological process
Association: gene-biological process associations from curated gene annotations
Measurement: association by literature curation

Genes (13):
SEC11C, PCSK5, SEC11A, FURIN, SPCS1, IMMP1L, IMMP2L, SPPL3, HM13, SPCS3, PARL, CLN5, SPCS2
